# sensory perception of touch

Organism: Rattus norvegicus
Source: Gene Ontology annotations
Aspect: biological process
Evidence codes: IMP mutant phenotype; ISO sequence orthology; TAS traceable author statement

The series of events required for an organism to receive a touch stimulus, convert it to a molecular signal, and recognize and characterize the signal. This is a neurological process. The perception of touch in animals is mediated by mechanoreceptors in the skin and mucous membranes and is the sense by which contact with objects gives evidence as to certain of their qualities. Different types of touch can be perceived (for example, light, coarse, pressure and tickling) and the stimulus may be external or internal (e.g. the feeling of a full stomach).

Genes annotated directly (2):
- P2rx4 (purinergic receptor P2X 4): involved in, IMP PMID:12917686
- Arrb1 (arrestin, beta 1): involved in, TAS PMID:14519533

Genes annotated directly: acts upstream of or within, ISO (5):
Tshz3, Mecp2, Rab3a, Gabrb3, Shank3

Further genes annotated to more specific terms (4):
Kcna1 Kcnk2 Kcnk4 Tmem87a

Identifier: GO:0050975
Synonyms: perception of touch; tactile sense; taction; tactition
Parent terms: is a sensory perception of mechanical stimulus
Child terms with annotated genes: detection of mechanical stimulus involved in sensory perception of touch (4)
